GO term: luteinizing hormone signaling pathway
Species: Xenopus tropicalis
Database: Gene Ontology annotations
Description: A G protein-coupled receptor signaling pathway initiated by luteinizing hormone binding to its receptor on the surface of a target cell, and ending with the regulation of a downstream cellular process.
Identifier: GO:0042700
Synonyms: luteinizing hormone signalling pathway
Parent terms: is a G protein-coupled receptor signaling pathway
Aspect: biological process
Evidence codes: IBA biological aspect of ancestor

Genes annotated directly (2):
- lhb (luteinizing hormone subunit beta): involved in, IBA
- lhcgr (luteinizing hormone/choriogonadotropin receptor): involved in, IBA
